int5R
Caenorhabditis elegans, WormBase anatomy annotations

Intestinal cell

Identifier: WBbt:0004352
Parent terms: is a intestinal cell

Genes expressed here (12):
- nhr-79 (Nuclear hormone receptor family member nhr-79;Nuclear receptor domain-containing protein): WBPaper00005281
- rpl-5 (Large ribosomal subunit protein uL18): WBPaper00005281
- odd-1 (Protein odd-skipped-related 1)
- cln-3.1 (Battenin): WBPaper00027030
- cpr-1 (Gut-specific cysteine proteinase): WBPaper00003232
- R144.3 (C2H2-type domain-containing protein): WBPaper00040986
- hcp-3 (Histone H3-like centromeric protein hcp-3): uncertain, WBPaper00005281
- ges-1 (Gut esterase 1): WBPaper00040986
- myrf-2 (Myelin regulatory factor homolog 2, N-terminal): WBPaper00040986
- srh-2 (G protein-coupled receptor;Serpentine Receptor, class H): WBPaper00002197
- F53H8.3 (Major facilitator superfamily (MFS) profile domain-containing protein): WBPaper00005281
- elt-2 (Transcription factor elt-2): WBPaper00003129
